Organism: Homo sapiens
Source: GenCC gene-disease validity submissions

Genes (1):
- EN1 (engrailed homeobox 1): strong (autosomal recessive, PanelApp Australia) PMID:33568816; supportive (autosomal recessive, Orphanet) PMID:33568816

Disease: EN1-related dorsoventral syndrome
Identifier: MONDO:1040032
